# quinone reductase (NADPH) activity

Organism: Arabidopsis thaliana
Source: Gene Ontology annotations
Aspect: molecular function
Evidence codes: IEA electronic annotation

Catalysis of the reaction: 2 a quinone + NADPH + H+ = 2 a 1,4-benzosemiquinone + NADP+.

Genes annotated directly (1):
- AT5G61510 (GroES-like zinc-binding alcohol dehydrogenase family protein): enables, IEA

Identifier: GO:0003960
Synonyms: NADPH:quinone reductase activity
Parent terms: is a NADPH dehydrogenase activity; is a oxidoreductase activity, acting on NAD(P)H, quinone or similar compound as acceptor
